Organism: Saccharomyces cerevisiae S288C
Source: Saccharomyces Genome Database phenotype annotations

Genes whose perturbation gives this phenotype (3):
- NUM1 (Num1p): null, classical genetics, 7% of cells in an exponentially growing population are large-budded and binuclear PMID:19700218
- RAD53 (serine/threonine/tyrosine protein kinase RAD53): null, classical genetics, DNA replication delay PMID:9744871
- SIC1 (cyclin-dependent protein serine/threonine kinase inhibiting protein SIC1): null, classical genetics, partial mitotic arrest; high frequency of large (often highly enlarged), budded cells with a single, PMID:8164683

Phenotype: mitotic cell cycle: abnormal
A cycle of DNA replication and cell division via mitosis.
